Organism: Homo sapiens
Source: miEAA, HMDD precursor

microRNAs (12):
hsa-mir-181a-2, hsa-mir-21, hsa-mir-2909, hsa-mir-31, hsa-mir-150, hsa-mir-17, hsa-mir-155, hsa-mir-15a, hsa-let-7i, hsa-mir-18a, hsa-mir-146a, hsa-mir-126

microRNA set: Immune System Disease [unspecific]
